Organism: Drosophila melanogaster
Source: Alliance of Genome Resources disease annotations
Evidence codes: IEA electronic annotation

Associated genes (7):
- MFS9 (Major Facilitator Superfamily Transporter 9): implicated via orthology, IEA based on SLC17A3 (Hsa)
- Octbeta1R (Octopamine beta1 receptor): implicated via orthology, IEA based on ADRB3 (Hsa)
- Octbeta2R (Octopamine beta2 receptor): implicated via orthology, IEA based on ADRB3 (Hsa)
- Octbeta3R (Octopamine beta3 receptor): implicated via orthology, IEA based on ADRB3 (Hsa)
- Prps (Phosphoribosyl pyrophosphate synthetase): implicated via orthology, IEA based on PRPS1 (Hsa)
- TrpA1 (Transient receptor potential cation channel A1): implicated via orthology, IEA based on Trpa1 (Rno)
- Uro (Urate oxidase): implicated via orthology, IEA based on uox (Dre)

Disease: gout
An arthritis that has material basis in uric acid crystal deposits located in joint.
Identifier: DOID:13189
Synonyms: articular gout; Gouts
Parent terms: is a purine-pyrimidine metabolic disorder; is a arthritis; is a Crystal Arthropathies
